steroid dehydrogenase activity
Xenopus tropicalis, Gene Ontology annotations

Catalysis of an oxidation-reduction (redox) reaction in which one substrate is a sterol derivative.

Identifier: GO:0016229
Parent terms: is a oxidoreductase activity
Child terms with annotated genes: steroid dehydrogenase activity, acting on the CH-OH group of donors, NAD or NADP as acceptor (19); steroid dehydrogenase activity, acting on the CH-CH group of donors (3)
Aspect: molecular function
Evidence codes: IBA biological aspect of ancestor

Genes annotated directly: enables, IBA (14):
- akr1c3 (aldo-keto reductase family 1, member C3)
- akr1c4 (aldo-keto reductase family 1, member C4)
- LOC100494522 (aldo-keto reductase family 1 member C1 homolog)
- XB5895996 (provisional ortholog of carbonyl reductase 1)
- LOC101733893 (prostaglandin-E(2) 9-reductase-like)
- akr1c2 (aldo-keto reductase family 1, member C2)
- hsd17b11 (hydroxysteroid (17-beta) dehydrogenase 11)
- akr1d1 (aldo-keto reductase family 1, member D1)
- LOC116406435 (aldo-keto reductase family 1 member C15-like)
- akr1c1 (aldo-keto reductase family 1, member C1)
- LOC100490956
- LOC116409681 (aldo-keto reductase family 1 member C15-like)
- LOC734139 (novel aldo-keto reductase family 1 c (akr1c) protein)
- hsd17b13 (hydroxysteroid (17-beta) dehydrogenase 13)

Further genes annotated to more specific terms (20):
rdh8, hsd17b1, dhrs9, XB1000829, dhrs11, nsdhl, hsd17b7, hsd17b10, hsdl1, srd5a2, hsd11b1, srd5a3, hsd17b12, hsd17b8, srd5a1, hsd11b1l, hsd11b2, XB5863530, LOC100491569, hsd17b3
